# chronic inflammation

Organism: Mus musculus (genes given as human orthologs)
Source: Harmonizome dataset MPO Gene-Phenotype Associations
Set type: phenotype
Association: gene-phenotype associations from phenotyping studies of knockout mice
Measurement: association by various assays depending on phenotype

Genes (56):
AGPAT2, BMP5, BMP8A, CCR1, CCR7, CEBPB, CLEC4D, CTSV, CYBB, ESR1, GSTZ1, HMOX1, HR, IL10, IL13, IL17A, IL17F, IL1RN, IL21R, IL23A, IL31RA, IL33R, IL4, IL4R, IL5,
IL9, JAK3, KRT8, LAT, LIPA, MFGE8, MMP8, NCF1, NFKBIA, NLRP3, OMA1, PLAU, PLAUR, PLCG2, PPM1D, PSTPIP2, PTGES, PTPN6, RABGEF1, RC3H1, RGS16, SCD, SH2D1A, SMG1, SPP1,
TIPE2, TNFRSF1A, TP73, TPX2, UOX, ZC3H12A

Link: http://www.informatics.jax.org/searches/Phat.cgi?id=MP:0002499
